Organism: Danio rerio
Source: ZFIN single-gene phenotypes, by affected structure or process
Aspect: zebrafish anatomy

Genes whose perturbation gives this phenotype (3):
- bmp2b (bone morphogenetic protein 2b): (morphology) zf15Tg + MO5-bmp2b ZDB-PUB-191219-8
- pax3a (paired box 3a): (neuron neural crest derived decreased amount) WT + MO3-pax3a ZDB-PUB-080422-3
- sox10 (SRY-box transcription factor 10): (aplastic) sox10<m618/m618> (AB) ZDB-PUB-011109-12; (aplastic) sox10<m618/m618> (AB) ZDB-PUB-050413-8

Phenotype: presumptive enteric nervous system
Presumptive structure fated to become enteric nervous system.  Develops from the vagal neural crest.
Identifier: ZFA:0001334
Parent terms: is a anatomical entity; is a presumptive structure
